# Abiraterone acetate

Organism: Homo sapiens
Source: DSigDB
Evidence: text mining of abstracts

Genes named with it (5):
- TRPM2 (transient receptor potential cation channel subfamily M member 2): PMID 22209376, 21734586, 22621691, 23836992, 23506965
- CYGB (cytoglobin): PMID 23979793, 21239012, 23319868, 21985170, 22430753, 21860772
- CYP17A1 (cytochrome P450 family 17 subfamily A member 1): PMID 24314735, 24314739, 22064602, 23337755, 23898269, 22372727
- AKR1B1 (aldo-keto reductase family 1 member B): PMID 23020876, 23793763, 23592429, 24859991, 22130117, 22162475
- GCK (glucokinase): PMID 23525261, 21802835, 20159823, 24210085, 24975795, 23023354
